# Abnormal Aortic Arch Morphology MP:0004113

Organism: Mus musculus
Source: Enrichr library MGI Mammalian Phenotype Level 4 2024
Set type: genes associated with a phenotype
Resource: http://www.informatics.jax.org/

Genes (36):
Matr3, Dnai1, Ephb4, Tab1, Prrx1, Gata3, Nprl3, Kat6a, Hoxa1, Ift27, Ap2b1, Dnaaf3, Daw1, Tbc1d32, Drc1, Tbx1, Eya1, Cfc1, Foxe3, Foxc2, Tfap2a, Crkl, Dnah5, Tgfbr2, Chrd,
Pax9, Rere, Lrp2, Ift140, Vangl2, Foxh1, Pitx2, Ccdc39, Gbx2, Tgfbr1, Cited2
